Disease: osteosclerosis-developmental delay-craniosynostosis syndrome
Species: Homo sapiens
Database: GenCC gene-disease validity submissions
Identifier: MONDO:0015800

Genes (1):
- LRP5 (LDL receptor related protein 5): supportive (autosomal dominant, Orphanet) PMID:15940380
